GO term: FACT complex
Species: Caenorhabditis elegans
Database: Gene Ontology annotations
Description: A histone chaperone complex that facilitates nucleosome disassembly and reassembly upon DNA or RNA polymerase passage.
Identifier: GO:0035101
Synonyms: Facilitates chromatin transcription complex
Parent terms: is a transcription elongation factor complex; part of chromatin
Aspect: cellular component
Evidence codes: IBA biological aspect of ancestor; IEA electronic annotation; NAS non-traceable author statement

Genes annotated directly (3):
- hmg-4 (FACT complex subunit SSRP1-A): part of, NAS PMID:30336114; IBA
- spt-16 (FACT complex subunit spt-16): part of, NAS PMID:30336114; IEA; IBA
- hmg-3 (FACT complex subunit ssrp1-B): part of, NAS PMID:30336114; IBA
